# layer 5 of PaS

Organism: Mus musculus
Source: Enrichr library Allen Brain Atlas
Set type: genes expressed above or below the brain average in a brain structure
Resource: http://www.brain-map.org/

Up-regulated or higher (301):
R3hdm2, Zbtb33, Rab26, Atp12a, Ccdc117, Slc1a2, Arhgap28, Ddx19a, Shisa5, Elovl7, Igfbp4, Rxfp1, Cd6, Kcnip3, Mcm7, Agbl1, Pou5f2, Ripply2, Abca3, Htr1a, Nr2f2, Fbxl5, Tslp, Mdga2, Pcsk5,
Trhde, Erbin, Prss45, Rassf10, Prg2, Zfp512, Tut1, Cdrt4, Angpt1, Adcy8, Sytl2, Etv5, Cbln3, Hoxd13, Osbpl10, Xkr7, Hs6st3, Slc25a47, St3gal1, C8ORF46, Cdh18, Gng12, Rprm, KIAA1804, HIST2H2BF,
Lrrc19, Vcam1, Slc60a1, Pkhd1l1, Terf2ip, Atp8b2, Bpifa2, Ube2i, Nras, Gli3, Cdh11, Efhd2, Grp, B3galt2, Itgb7, Ykt6, Pcdhb12, Cap1, Spatc1, Gal3st1, Bmp3, Dppa2, Pdlim1, Abtb1, Il20rb,
Prkag2, Cxcr4, Mybpc1, Prpf4, Nfix, Tbc1d24, Cd34, Rbm14, Mybl1, Nkap, Slamf1, Sinhcaf, Thbs4, Ccn1, Adgra1, Map3k11, Or6a2, Cckbr, Stc2, Rai14, Xrcc3, Serpini1, Satb1, Rph3al, Loxl2,
Spib, Dlg1, Nxph3, Med12, Tinag, Nr3c1, Terf2, Cdc25b, Cr1l, Col5a1, Vopp1, Gxylt2, Fbxl3, Adam10, Sdk2, Fbln2, Neurod6, Nr4a2, Ccn3, Cryzl1, Cplx3, CXORF65, Cort, Ipmk, Arx,
Npl, C1ORF106, Cercam, Fhip1b, Pde1a, ZNF729, Mov10l1, Cdc25c, Rhbdd3, Dtx1, FLJ22184, Or5ar1, Mical2, Dok5, Igsf9b, Os9, Hsd11b2, Vkorc1l1, Hsd17b6, Castor2, Rgs18, Umod, Rock2, Blnk, Cytl1,
Dcc, KIAA1107, Cntnap4, Pacs1, Klf5, Retreg3, Ier5, Stard6, Trafd1, Pold1, Cdh20, Kat14, Bmp8a, Igsf21, Ash1l, Bnip3l, Ctsg, Cntn3, Fn1, Arhgap26, Extl1, Samd7, Bcl11a, Efnb1, Nr3c2,
Mphosph6, Asap1, Lpcat3, Tmem44, Dsg2, Fbxl16, Sfrp5, Tcf4, C8ORF34, KIAA1217, Prss12, Trak2, Septin7, Abcb6, Khdrbs2, Scai, Rell1, Ankle2, Nrp1, Fezf2, Pxdn, Khdrbs3, Tox, Zbtb16, Trps1,
Depdc1b, Efna1, Il1f10, Il1rapl2, Gabra5, Satb2, Dnajb8, LOC102723545, Ccdc86, Zfp593, Nrxn1, Trmt9b, Tbr1, Entpd8, Lipm, Ppid, Trpv6, Abhd14b, Cobll1, Abhd14a, Dhrs1, Nudt4, Osbpl11, Hdac5, Atp10a,
Ccl4, Arhgap25, Crx, Plch1, Pop4, Ccn2, Stx1a, Cldn1, Hlf, Slamf6, Igdcc3, Dkk3, Hivep1, Tnfaip8l3, Grm3, Slc30a7, Uncx, Nmd3, Ubxn2b, Snai1, Chrd, Nudcd3, Sh3gl3, Pgm2, Pawr,
Tle3, Psd3, Gosr1, Vti1a, Tmem236, Atf5, Xab2, Gale, Wnt10a, Kcnd1, Trim59, Top2b, Ferd3l, Clstn2, Abca8b, Dsc3, Adam17, Dhtkd1, Lrrc8b, Syngr1, Msr1, Mfsd2b, Gpd2, Cnot7, Slc8a1,
Cox4i2, Wfdc8, Prrg4, Cd44, Ncald, Tle4, Gpr161, Slc14a2, Nr4a1, Grm2, Helb, Gmpr2, Plxna2, Tekt5, Banf2, Trib2, Naa20, Chsy3, Pla2g15, Pip5k1c, Gpcpd1, Qtman, Noazfp, Myadm, Mmp16,
Brd9

Down-regulated or lower (300):
Abcc12, Abt1, Actr5, Adam28, Adamts18, Adgrf5, Adhfe1, Agrn, Akr1b10, Alkbh1, Amy2b, Ankfn1, Ano10, Arhgap36, Armcx6, Arrdc2, Art3, Art4, Asf1b, Atp11c, Avil, B4galnt2, Bank1, Bbox1, Bbs5,
Bcl2, Bmx, Bpnt2, C10ORF11, C11ORF53, C14ORF80, C15ORF26, C16ORF52, C16ORF54, C16ORF72, C1ORF174, C1ql4, C20ORF141, C20ORF196, C9ORF64, C9ORF85, Casp8ap2, Ccdc51, Ccl11, Cd53, Cd5l, Cdc50b, Cdkal1, Cdkl1, Cdr2,
Cep120, Cfb, Chaf1a, Clca2, Clec10a, Clrn3, Col6a6, Col9a1, Col9a2, Coq7, Cpsf2, Creb3l1, Cspp1, Cst8, Ctns, Cyb561d2, Cyb5d1, Cyth2, Dcaf10, Dclre1b, Dcx, Decr1, Dennd2c, Derl3, Dhrs13,
Dnajb4, Dnajc19, Dnajc25, Dnmt3b, Dpm3, Dtd1, Dydc2, Ece2, Eddm3b, Efhc2, Eif6, Elof1, Eno4, Entpd2, Eri1, Etfdh, Exosc3, Fam170b, Fam81b, Fbxl4, Fggy, Fig4, Fmnl3, Ftmt, Gabrq,
Gfra3, Gja8, Gkap1, Glp1r, Gng7, Golgb1, Gpn3, Gpr153, Gpx1, Gpx2, Grhl2, Grid2ip, Gtf3c5, H1f3, Hacl1, Hck, Hoxb6, Hyal1, Idh2, Ift52, Igbp1, Il15ra, Il4, Iqcj, Isl1,
Itgb1bp1, Itpkb, Jkamp, Jund, Kera, Klhl32, Kpna7, Lancl3, Ldlr, Liph, Lipt2, Lmcd1, Lmod2, LOC101929469, Lrrc27, Lrrc49, Lrrc61, Lrsam1, Mapkap1, Masp2, Mbd4, Megf11, Meox2, Mesd, Mettl21a,
Mgarp, Mia2, Mip, Mmp15, Mmp7, Mpnd, Mrpl19, Ms4a7, Mttp, Musk, Mycbpap, Mylk, Nanp, Nat1, NAT6, Nek5, Nfatc1, Nfatc2, Nit2, Myc, Notch4, Nrip2, Nsrp1, Nsun4, Nubp2,
Oasl2, Odad4, Olig3, Or10q1, OR13C8, Ostc, Panx3, Pappa2, Parn, Pcsk6, Pigv, Pik3ip1, Pik3r4, Pkd2l2, Plaat1, Pld5, Plekhm3, Poldip3, Polr2b, Polr3e, Ppfia1, Ppih, Ppm1n, Ppp1r3f, Ppp4c,
Prdm14, Psmg2, Ptbp2, Ptpn13, Qtgal, Rab37, Rab44, Rag2, Rasa4, Rasip1, Rassf6, Rcbtb2, Rec8, Renbp, Riok1, Rpp30, Rtn4ip1, Rtp1, Samhd1, Scara5, Scn10a, Scpep1, Sema3d, Sfrp2, She,
Sigirr, Slc1a6, Slc25a25, Slc35a3, Slc38a10, Slc5a9, Slc67a2, Lat2, Smpd2, Spag7, Sparc, Srd5a3, Srprb, Stambpl1, Sufu, SULT1C3, Tafa5, Tapbp, Tapbpl, TAS2R16, TAS2R60, Tasp1, Tbc1d10c, Tbx2, Tex261,
Tfap2d, Tfpi, Tgds, Tgif1, Timm23, Timp3, Tjp3, Tkt, Tll2, Tm9sf4, Tmc4, Tmco1, Tmem171, Tmem176a, Tmem186, Tmem208, Tmem209, Tmem67, Tmem79, Top3a, Tpcn2, Trex1, Trip11, Trpm3, Trpm5,
Ttll9, Txnrd3, Ube2t, Ube2v2, Ubl4a, Ufsp1, Unc119, Upk1b, Upk3b, Vasp, Vpreb3, Vps4b, Vsig8, Vwa3a, Zbtb25, Zbtb5, Zbtb7c, Zfand2b, Zfhx3, Zfp217, Zfp30, Zfp462, Zfp521, Zfp618, Zmpste24
